# MP_FLAKY_SKIN

Organism: Mus musculus
Source: MSigDB 2026.2.Mm, Mammalian Phenotype Ontology

shedding flakes on the skin

Members (21):
Il36rn, Ttc7, Errfi1, Krt10, Dsc1, Hr, Pou3f2, Scd1, Fras1, Lmna, Ebp, Krt76, Cebpa, Nfkbia, Mocs2, Fa2h, Spink5, Card14, Cyp7a1, Egfr, Flg

Exact source: MP:0001195
